NDE1-related microhydranencephaly
Homo sapiens, GenCC gene-disease validity submissions

Identifier: MONDO:0011504

Genes (1):
- NDE1 (nudE neurodevelopment protein 1): limited (unknown, Labcorp Genetics (formerly Invitae)) PMID:10762554 PMID:22526350; supportive (autosomal recessive, Orphanet) PMID:22526350
